# protein transport by the Sec complex

Organism: Escherichia coli K-12
Source: Gene Ontology annotations
Aspect: biological process
Evidence codes: IBA biological aspect of ancestor; IDA direct assay; IEA electronic annotation; IMP mutant phenotype

The process in which unfolded proteins are transported across the cytoplasmic membrane in Gram-positive and Gram-negative bacteria by the Sec complex, in a process involving proteolytic cleavage of an N-terminal signal peptide.

Genes annotated directly (9):
- secA (protein translocation ATPase): acts upstream of or within, IMP PMID:6279567 | involved in, IDA PMID:2139227; IDA PMID:2167176; IBA; IEA
- secB (protein export chaperone SecB): acts upstream of or within, IMP PMID:6403503 | involved in, IBA
- secD (Sec translocon accessory complex subunit SecD): involved in, IDA PMID:24550475; IEA
- secE (Sec translocon subunit SecE): acts upstream of or within, IDA PMID:1531482; IDA PMID:2167176; IMP PMID:3284784; IDA PMID:7650029 | involved in, IDA PMID:11867527; IDA PMID:24550475; IBA; IEA
- secF (Sec translocon accessory complex subunit SecF): involved in, IDA PMID:24550475; IEA
- secG (Sec translocon subunit SecG): acts upstream of or within, IDA PMID:2167176; IDA PMID:7650029 | involved in, IDA PMID:11867527; IDA PMID:24550475; IBA
- secY (Sec translocon subunit SecY): acts upstream of or within, IDA PMID:1531482; IDA PMID:2167176; IMP PMID:2254269; IDA PMID:7650029 | involved in, IDA PMID:11867527; IDA PMID:24550475; IEA
- yajC (Sec translocon accessory complex subunit YajC): involved in, IDA PMID:24550475
- yidC (membrane protein insertase YidC): involved in, IDA PMID:24550475

Complexes and other annotated entities (2):
- Holo-translocon SecYEG-SecDF-YajC-YidC complex: involved in, IDA PMID:24550475
- Protein-conducting channel SecYEG complex: involved in, IDA PMID:11867527

Identifier: GO:0043952
Parent terms: is a protein transmembrane transport
